Drugs and their targets in the Therapeutic Target Database (DSigDB)
Organism: Homo sapiens

tripelennamine: antagonist of HRH1; drug s of HRH1
Antazoline hydrochloride: antagonist of HRH1; drug s of HRH1
doxepin: inhibitor of HRH1; drug s of HRH1
levocabastine: antagonist of HRH1; drug s of HRH1
AZATADINE: antagonist of HRH1; drug s of HRH1
fexofenadine: antagonist of HRH1; drug s of HRH1
hydroxyzine: antagonist of HRH1; drug s of HRH1
CHLOPHEDIANOL: antagonist of HRH1; drug s of HRH1
CHEMBL330366: inhibitor of HRH1
azelastine: antagonist of HRH1; drug s of HRH1
emedastine: antagonist of HRH1; drug s of HRH1
(S)-(+)-Dimethindene maleate: antagonist of HRH1; drug s of HRH1
trimeprazine: antagonist of HRH1; drug s of HRH1
pheniramine: antagonist of HRH1; drug s of HRH1
Pemirolast: antagonist of HRH1; drug s of HRH1
chlorpheniramine: antagonist of HRH1; drug s of HRH1
METHDILAZINE: antagonist of HRH1; drug s of HRH1
tranilast: inhibitor of STS; antagonist of HRH1; drug s of HRH1
bromodiphenhydramine: antagonist of HRH1; drug s of HRH1
Mianserin hydrochloride: inhibitor of HRH1, HRH2
CHEMBL261551: inhibitor of HRH1, HRH2
CHEMBL95051: inhibitor of HRH1, TACR1
nizatidine: antagonist of HRH2; drug s of HRH2
ranitidine: antagonist of HRH2; drug s of HRH2
Dimaprit: agonist of HRH2
cimetidine: antagonist of HRH2; drug s of HRH2
BETAZOLE: antagonist of HRH2; drug s of HRH2
famotidine: antagonist of HRH2; drug s of HRH2
METIAMIDE: antagonist of HRH2
CHEMBL257913: inhibitor of HRH3
CHEMBL469388: inhibitor of HRH3
CHEMBL405069: inhibitor of HRH3
Carcinine: inhibitor of HRH3
CHEMBL15000: inhibitor of HRH3
CHEMBL404911: inhibitor of HRH3
CHEMBL360156: inhibitor of HRH3
betahistine: inhibitor of HRH3
CHEMBL13559: inhibitor of HRH3
CHEMBL257919: inhibitor of HRH3
CHEMBL289383: inhibitor of HRH3
